secondary spermatocyte
Homo sapiens, Harmonizome dataset TISSUES Curated Tissue Protein Expression Evidence Scores

One of the two cells into which a primary spermatocyte divides, and which in turn gives origin to spermatids; called also prespermatid. (BRENDA Tissue and Enzyme Source Ontology, BTO_0000709)

Set type: tissue
Association: protein-tissue associations by integrating evidence from manual literature curation
Measurement: association by literature curation

Genes (25):
- AKAP3 (A-kinase anchoring protein 3)
- AKAP4 (A-kinase anchoring protein 4)
- ATP1B1 (ATPase Na+/K+ transporting subunit beta 1)
- CCIN (calicin)
- CD46 (CD46 molecule)
- DNAI1 (dynein axonemal intermediate chain 1)
- EXO1 (exonuclease 1)
- H3C1 (H3 clustered histone 1)
- H3C10 (H3 clustered histone 10)
- H3C11 (H3 clustered histone 11)
- H3C12 (H3 clustered histone 12)
- H3C2 (H3 clustered histone 2)
- H3C3 (H3 clustered histone 3)
- H3C4 (H3 clustered histone 4)
- H3C6 (H3 clustered histone 6)
- H3C7 (H3 clustered histone 7)
- H3C8 (H3 clustered histone 8)
- IZUMO4 (IZUMO family member 4)
- ODF1 (outer dense fiber of sperm tails 1)
- OR7A10 (olfactory receptor family 7 subfamily A member 10)
- OR7A5 (olfactory receptor family 7 subfamily A member 5)
- PRM2 (protamine 2)
- SPACA3 (sperm acrosome associated 3)
- SPATA6 (spermatogenesis associated 6)
- WARS1 (tryptophanyl-tRNA synthetase 1)
